Organism: Gallus gallus
Source: Gene Ontology annotations
Aspect: biological process
Evidence codes: IEA electronic annotation

Genes annotated directly (1):
- PLK2 (polo like kinase 2): involved in, IEA

GO term: negative regulation of apoptotic process in bone marrow cell
Any process that stops, prevents, or reduces the frequency, rate or extent of the occurrence or rate of cell death by apoptotic process in the bone marrow.
Identifier: GO:0071866
Synonyms: down regulation of apoptosis in bone marrow; down-regulation of apoptosis in bone marrow; downregulation of apoptosis in bone marrow; negative regulation of apoptotic process in bone marrow; negative regulation of bone marrow cell apoptosis; negative regulation of bone marrow cell programmed cell death by apoptosis
Parent terms: is a negative regulation of apoptotic process; is a regulation of apoptotic process in bone marrow cell
Regulates: negatively regulates apoptotic process in bone marrow cell
